CEBPB (CCAAT enhancer binding protein beta)
Homo sapiens, ChEA3 tissue library, urinary

Content: genes co-expressed with the factor in samples of this tissue

Co-expressed genes (300):
RBCK1, TPRA1, IGSF8, SBNO2, ITGA3, HCG4B, SLCO4A1, CDCP1, MTSS2, IL23A, ICAM5, HSPA5, TRIB3, TGFB1, PCSK9, ADRB2, IGFN1, HLA-K, GMEB2, PPP1R18, KLF16, PYGB, VGF, TRIP10, CH507-42P11.8,
C10orf55, MKNK2, BCL9L, DYNLT4, CAMK2N2, CCDC85B, CARD19, GTPBP2, ANGPTL4, HLA-H, BCL3, AMPD2, SLC16A3, PRSS53, STARD3, ST6GALNAC4, LEMD2, PIGT, LIF, DVL1, MAFG, PPP1R15A, CEBPD, CTD-2192J16.22, SMC1B,
KCNN4, EPHA2, ELL, ITPR3, LDLR, IRX4, GRN, TNFRSF1A, MYC, TOR4A, PXDC1, SPEG, ARFGAP1, STX1A, PLEKHM2, TBC1D2, REXO1, TM9SF4, FPGS, LONRF2P1, ATG2A, MOGS, RIN1, DAGLB, ZBTB7A,
ZNF783, LOC440461, CIMAP1B, TNFSF9, SREBF2, ASAP3, BCAR3, TTC7A, NPC1, PVR, NFKB2, ENTPD6, DUSP10, ZC3H12A, ZNF865, PBX4, SLC10A3, UBALD2, TEX19, TSSK6, HGS, GDF15, PLK3, PIM1, HSF1,
TBC1D25, ADGRE5, SLC75A1, CTSZ, LMF2, ABCA7, QPCTL, CEP170B, LRSAM1, DRAP1, SHB, ABHD16B, ARHGAP40, PPARD, ZSWIM4, USP20, DUSP5, SHKBP1, AGRN, RPS6KA4, TICAM1, DPP9, PHLDA1, OGFR, MMP14,
FSTL3, ALG3, LTBP4, ITGB5, LSM14B, ACTG1P4, INF2, RPL28, DPP7, FBXL6, TFE3, NR1H2, ZNF787, CTDP1, MAN2B1, NCOR2, NFIL3, PDP1, SEMA7A, CNOT12, NFKBIZ, UPP1, CHPF, MEF2D, TM4SF19,
CPA4, CPD, TMEM259, ADCK5, TRAPPC14, PLAUR, IRS2, VPS37C, ARHGAP45, SNAPC2, SCARF1, ZNF668, SLC22A31, IER3, SIAH2, MAP7D1, NPDC1, TPD52L2, POR, AP5Z1, HKDC1, ABCD1, SLC52A2, QSOX2, PORCN,
GMIP, ETHE1, RTN4R, PPP6R1, P2RX5, TPCN1, CLSTN1, GIT1, EFHD2, ZMIZ2, TNIP2, MEX3D, TNFRSF18, PTPN1, EML3, IER5L, RP11-5A19.5, PHLDA2, GPR150, FLII, ADM, ITPKA, INHBE, TMEM158, CSNK1G2,
KRT19P1, PEDS1-UBE2V1, CLEC11A, MLPH, MAP2K3, MED15, AVPI1, ARRDC1, SYVN1, GGT7, CLIP2, FOXE1, MYO9B, NECAB3, CYBA, ZNF579, FGFRL1, HS3ST3A1, ZDHHC8, STAG3, DENND4B, FXYD5, AREG, CPNE1, ZFPL1,
MROH6, MAFK, CPA5, SMOX, DHCR7, SLC1A5, PIM3, DLK2, CTB-102L5.4, CHST11, UNC93B1, SREBF1, DAPK3, LRRC8E, TGIF1, IL27RA, CGB7, HDAC10, PITPNM1, WFDC3, TTC9B, ARHGEF1, LTBR, SLC7A5P2, ITPRIP,
ITPKC, CALR, R3HDM4, RELB, RELA, MNMIP1, FAM89B, DLL3, THBD, LMNA, HM13, TLNRD1, TAP2, KIFC2, SHARPIN, PCNX3, AP2A1, PTPRH, SGSH, CH17-431G21.1, JUNB, CEP250, CORO1B, NCLN, ZBTB7B,
PPP1R26, CRTC2, CD68, POLRMT, TCIRG1, ZDHHC7, ABHD12, TMEM238, SLC35A2, MVD, CHKB-CPT1B, AJUBA, DDIT3, LRP5, P4HB, CPNE7, CALHM2, RALY, USP35, IER5, CC2D1A, MAP3K6, ANO9, GRK2, SIRT6
